URL_310, allen brain
Homo sapiens, Human Reference Atlas ASCT+B tables

Located in: gray matter of hindbrain
Organ: allen brain
References: Siletti, Kimberly et al. 2022. "Transcriptomic diversity of cell types across the adult human brain." bioRxiv. https://doi.org/10.1101/2022.10.12.511898; https://doi.org/10.1101/2022.10.12.511898

Gene markers (4):
- RELN (reelin)
- RP11-649A16.1
- RP11-81F8.1
- RP11-97F8.2
